Organism: Homo sapiens
Source: GenCC gene-disease validity submissions

Genes (1):
- CACNA1D (calcium voltage-gated channel subunit alpha1 D): moderate (autosomal recessive, ClinGen) PMID:10929716 PMID:15357422; strong (autosomal recessive, Labcorp Genetics (formerly Invitae)) PMID:10929716 PMID:30498240; supportive (autosomal recessive, Orphanet) PMID:21131953; strong (autosomal recessive, G2P) PMID:21131953

Disease: sinoatrial node dysfunction and deafness
Identifier: MONDO:0013960
